Organism: Homo sapiens
Source: Enrichr library Rummagene transcription factors
Set type: gene sets mined from supplementary tables of open-access papers
Resource: https://rummagene.com/

Genes (96):
KIFC3, IL16, MAL2, ZDHHC22, DPYD, RREB1, RALYL, PTGDS, DACT2, NR4A3, COL25A1, NTF3, CSAD, SCN4B, OSBPL3, ANKH, ST6GALNAC3, EPHA5, RNF144B, MSRB3, MTHFD1L, SULT1A1, PIP5K1B, MICOS10-NBL1, PLCXD2,
AJAP1, DDIT4, PLPP3, PKP2, B3GALT5, ITPKA, FAT1, SIDT1, WNT9A, RAP1GAP2, NBL1, CDH13, CRIM1, TNFAIP8, SMARCD2, EXPH5, ITGB4, ARHGEF3, FGFBP3, RAB26, DEPTOR, XXYLT1, EFNB3, IGSF11, FST,
SULT1A4, LSS, KLHL14, ROBO3, SDC2, LRIG1, CLDN10, MTUS2, C1QL1, ZHX2, CALY, RAPGEF5, PCDH19, EFTUD2, PPP1R1B, ALOXE3, TNXA, FHDC1, CDC42EP4, BCL6, ADK, DOCK9, CCDC85C, ETV1, SULT1A3,
IQGAP2, PKIB, GRB14, SYT17, BOC, SULT1A2, KCNG2, IL6R, NCALD, TPD52L1, NTNG1, PPL, ITPR1, SORL1, PTPRD, CDC42EP3, MYO6, SSTR2, PLEKHG3, EHD1, TNXB

Set: PMC6938365-pone.0226733.s020.txt--ESR1 ESR1
Study: PMC6938365
